Organism: Homo sapiens
Source: Harmonizome dataset Pathway Commons Protein-Protein Interactions
Set type: interacting protein
Association: protein-protein associations from low-throughput or high-throughput protein-protein interaction data
Measurement: association by data aggregation

Genes (31):
BID, CASP10, CASP3, CASP7, CASP8, CASP9, CD2AP, CHRM3, DFFA, EEA1, ELANE, FN1, GRIA3, HSPA4, IGF2R, LMNA, LMNB1, PARP1, PRF1, PRKDC, PTGES3, PTK2, RAB27A, SERPINB9, SRGN,
TUBA1A, UBE4A, UBE4B, XRCC4, XRCC5, XRCC6

Set: GZMB
granzyme B (granzyme 2, cytotoxic T-lymphocyte-associated serine esterase 1). Cytolytic T lymphocytes (CTL) and natural killer (NK) cells share the remarkable ability to recognize, bind, and lyse specific target cells. They are thought to protect their host by lysing cells bearing on their surface 'nonself' antigens, usually peptides or proteins resulting from infection by intracellular pathogens. The protein encoded by this gene is crucial for the rapid induction of target cell apoptosis by CTL in cell-mediated immune response. [provided by RefSeq, Jul 2008] (NCBI Entrez Gene Database, 3002)
Link: http://www.ncbi.nlm.nih.gov/gene/3002
